Relations of Homo sapiens ELMOD1 in MSigDB transcription factor motif sets, through Pathway Commons

ELMOD1 has its expression controlled by E4F1; EGR4; HLF; NFIL3; POU1F1; RFX1.